SNU449_LIVER
Homo sapiens, Harmonizome dataset CCLE Cell Line Proteomics

Hepatocellular Carcinoma cell line (Cancer Cell Line Encyclopedia)

Link: https://depmap.org/portal/cell_line/SNU449_LIVER
Set type: cell line
Association: gene-cell line associations by differential expression of genes across cell lines
Measurement: protein expression by mass spectrometry

Genes (350):
SMYD2, PPCS, EXOC3, PLXNB1, ABAT, APTX, AXIN1, NFATC4, FAM120B, SUMO3, RING1, RICTOR, ACOX3, IQGAP2, SSBP2, EMB, SENP1, ATP2C1, EFNA5, AGPAT4, USP6NL, ITCH, CDCP1, RNASEH2B, TIMMDC1,
MYDGF, RINT1, KYAT3, PLPP1, RABL2B, TMEM238, IFFO1, CNOT9, FUCA1, OAS3, MRPS28, ATP1A3, PIP4K2B, MMP1, IFT88, CBFA2T3, CARS1, G3BP2, LAGE3, FGF2, DHX40, TTC12, MLLT1, PMM1, HPS5,
NUMA1, C9orf40, CACYBP, ZNF768, SORL1, SPCS1, MITF, MRI1, SEPTIN9, INTS4, EIF4EBP2, PTBP2, SMG1, HNRNPA1, PPDPF, NAGK, BIRC2, ENDOG, YAF2, QTRT1, GLT8D1, CNBP, THUMPD3, SLC38A10, GLMP,
KRT18, FABP5, F11R, EXT2, STK39, UBE3C, COG6, OASL, ARPC1A, LRCH1, EML3, DOCK2, ANAPC4, TRAK1, HTT, NR5A1, STUB1, ANXA8, CENPK, DIPK2A, SNX18, SELENBP1, MOV10, TARS1, DPY19L4,
LRIG2, FUS, UBN1, CRYZ, SLC35B2, MTMR12, FCRLA, SIL1, FAM91A1, SLC25A4, ZNF597, TRIM16, MND1, FANCD2, MAEA, ZNF292, C2orf68, EIF2B5, DAPK1, PHF23, RND3, CDCA5, UBR2, PDIA4, ENOX1,
P2RX4, DPH7, NRDE2, NDRG2, NPC2, STRN, KDM5D, GAK, ETFA, DCPH1, GMIP, LLGL1, ACOT9, PFAS, EXOSC7, SRSF5, UBAP1, ABCD4, HGFAC, SYNE2, CCT4, TRNT1, ATP5F1B, GPSM1, MRPS12,
TRIM44, SIPA1L1, CCDC117, KIF7, STRN4, CNST, CHKB, ADAM9, TLK2, NVL, FBXW7, DDX11, STRIP1, H2BC14, SCN11A, ATP12A, SMARCD1, UBA2, REXO1, CHMP5, AASDHPPT, ACTL8, SERGEF, TPR, CMTR1,
EZR, FSD1, EMC2, JDP2, LIMS1, QSER1, IFI27L2, SARS2, TDG, ILF3, BAIAP2L1, INPP4B, INSL6, S100A13, FBN2, RELCH, DCP2, SASH3, TADA3, STMN1, IL16, HLA-A, CCDC32, DERL1, NAA20,
TJAP1, DOT1L, ATOX1, ELMO2, SMG8, PPP1CC, NEDD4, NFIL3, KIF1B, MCEE, TRAPPC12, P3H3, PRPF38B, NCOA2, PLXNB3, PDIA6, EPN3, CDYL, STAT5B, MACROD1, ITPR2, EFEMP1, DGKH, YTHDC1, BHLHE40,
ACSL5, GCDH, IQSEC2, VPS36, POLR1F, PKMYT1, TCEANC2, BNIP3, ANKRD26, IDE, PITHD1, CENPM, WDR20, GNL1, ALKBH3, CUX1, TICAM2, NECAP1, MRPL19, GRHPR, DKK3, TDRKH, NEDD8-MDP1, CSTB, ITGB1,
METAP2, TMEM11, LYAR, SUDS3, WWP1, RPS11, MARCKS, INTS10, CLYBL, FOXO1, USP42, MAN1B1, FNTB, HK2, PLK1, TRPS1, LRRFIP1, BTD, DCTN4, WAC, REEP5, RPL37, RSBN1, NR2C1, RPS26,
TNPO1, ALDH16A1, NAT1, SCLT1, RNASEH2A, SLC66A2, SYPL1, NECAP2, AHNAK, SMUG1, SCCPDH, IGF2R, TMTC3, BACH1, ALCAM, RPL9, NSMCE3, PHACTR4, DDX10, RAB11B, RIOX2, JMJD6, ZFPM1, ARMCX3, TAF15,
TBC1D10B, PLS3, EIF4G1, EIF2D, BAZ2A, FMR1, NDUFS2, PHLDA3, RAB7A, CAMK2G, ATP2B4, RNASEL, SETMAR, DOCK4, HERPUD1, GSE1, SLC27A2, HSP90AA1, SMYD5, TNIP1, KIF4B, PPP1R12B, FXR1, STRN3, VCAM1,
USP34, SLC38A12, TSPAN1, CORO1B, TOR1AIP2, FAS, EIF6, RNF20, MAF1, NOC4L, TIAM2, TICAM1, IFNGR1, TTI2, SLC25A24, NFIC, LMBRD2, KRT12, VPS4B, ATXN3, GNL3L, DCAF8L2, PEBP1, ALDH7A1, VIRMA
